PMC8792531-13073 2022 1013 MOESM9 ESM.xlsx-3 Grodzki HEK SARS Study 2-Grodzki Et Al HEK SARS Study 2 EPHA3
Homo sapiens, Enrichr library Rummagene kinases

Study: PMC8792531
Set type: gene sets mined from supplementary tables of open-access papers
Resource: https://rummagene.com/

Genes (30):
ACE2, CCZ1, CCZ1B, CDH2, CLTC, CTBP2, CTSL, CTSV, F8A1, F8A2, F8A3, GDI2, GNPTAB, GNPTG, LUC7L2, LYSET, MTMR9, PEX10, PTCH1, RAB7A, RMC1, RNH1, SELENOI, SLC12A9, SLC39A1,
SNX27, STRADA, VPS35, WDR81, WDR91
